Organism: Schizosaccharomyces pombe
Source: PomBase single-locus phenotype annotations

Genes whose perturbation gives this phenotype (192):
- ste20: ste20delta (deletion, Western blot assay) PMID:27191590
- smi1 (beta-glucan synthase adaptor protein Smi1): smi1-1 (amino_acid_mutation, Not assayed or wild type, Western blot assay) PMID:34910579
- mtf2: mtf2delta (deletion, Western blot assay) PMID:38499152
- zas1: zas1-cdeltaTAD (other, Not assayed or wild type, Western blot assay) PMID:29735745; zas1-deltaaj3 (partial_amino_acid_deletion, Not assayed or wild type, Western blot assay) PMID:29735745
- gad8: gad8delta (deletion, Western blot assay) PMID:26912660; gad8delta (deletion, Western blot assay) PMID:41501458
- orc5: orc5-H37 (amino_acid_mutation, Not assayed or wild type, Western blot assay) PMID:18414064
- rna14 (cleavage and polyadenylation specificity factor complex subunit Rna14): rna14-11 (amino_acid_mutation, Not assayed or wild type, Western blot assay) PMID:27350684
- cdr2: cdr2delta (deletion, cell growth assay) PMID:35082773
- swi3: swi3delta (deletion, Western blot assay) PMID:19422421; swi3delta (deletion, Western blot assay) PMID:15367656
- pim1: pim1-46 (unknown, Not assayed or wild type, Western blot assay) PMID:8387358
- alm1: alm1delta (deletion, Western blot assay) PMID:38917328
- rhp6: rhp6delta (deletion, Western blot assay) PMID:25356590
- dlc1: dlc1delta (deletion, microscopy) PMID:22065639
- sod1: sod1+ (wild_type, Knockdown, Western blot assay) PMID:16299000
- blt1: blt1delta (deletion, Western blot assay) PMID:23349808
- myo52: myo52delta-tail (partial_amino_acid_deletion, Not assayed or wild type, microscopy) PMID:23051734
- ctu1: ctu1delta (deletion, cell growth assay) PMID:22768388
- psm1: psm1-L529P (amino_acid_mutation, Not assayed or wild type, Western blot assay) PMID:31072933; psm1-L515P (amino_acid_mutation, Not assayed or wild type, Western blot assay) PMID:31072933
- asp1: asp1delta (deletion, Enzyme assay data) PMID:35536002
- mtq2: mtq2delta (deletion, Flow cytometry data) PMID:26567340
- sep1 (DNA-binding forkhead transcription factor Sep1): sep1delta (deletion, Western blot assay) PMID:12668659; sep1delta (deletion, Western blot assay) PMID:16317047; sep1delta (deletion, Western blot assay) PMID:15194814
- ppk32: ppk32-DD (amino_acid_mutation, Not assayed or wild type, Western blot assay) PMID:27191590
- tor2: tor2-ts6 (amino_acid_mutation, Not assayed or wild type, Western blot assay) PMID:33574613; tor2-ts10 (amino_acid_mutation, Not assayed or wild type, Western blot assay) PMID:17261596; tor2+ (wild_type, Overexpression, Western blot assay) PMID:17261596; 2 more
- ssb1: ssb1-R339H (amino_acid_mutation, Not assayed or wild type, Western blot assay) PMID:37200372; ssb1-G78E (amino_acid_mutation, Not assayed or wild type, Western blot assay) PMID:37200372; rad11-D223Y (amino_acid_mutation, Not assayed or wild type, Western blot assay) PMID:37200372
- elp3: elp3delta (deletion, cell growth assay) PMID:22768388; elp3delta (deletion, Flow cytometry data) PMID:26567340
- mcs4 (response regulator Mcs4): mcs4delta (deletion, Flow cytometry data) PMID:26567340
- mrh5: mrh5delta (deletion, Western blot assay) PMID:38499152
- rrf1: rrf1delta (deletion, Western blot assay) PMID:18782833
- elp6: elp6delta (deletion, Flow cytometry data) PMID:26567340
- arp2: arp2-E316K (amino_acid_mutation, Not assayed or wild type, cell growth assay) PMID:10588653; arp2-E316K (amino_acid_mutation, Knockdown, cell growth assay) PMID:10588653
- ync13: ync13-591-1237 (partial_amino_acid_deletion, Knockdown, microscopy) PMID:30044717; ync13-1014-1237 (partial_amino_acid_deletion, Knockdown, microscopy) PMID:30044717
- hcn1: hcn1-S48A (amino_acid_mutation, Not assayed or wild type, microscopy) PMID:16950791
- trm112: trm112delta (deletion, Flow cytometry data) PMID:26567340
- pol1: pol1-ts13 (partial_amino_acid_deletion, Not assayed or wild type, Western blot assay) PMID:12697806
- dis2 (type 1 serine/threonine-protein phosphatase catalytic subunit Dis2): dis2-T316D (amino_acid_mutation, Not assayed or wild type, Enzyme assay data) PMID:25487150
- mtl2 (protein Mtl2): mtl2delta (deletion, cell growth assay) PMID:23907979
- rpb7: rpb7+ (wild_type, Knockdown, Western blot assay) PMID:30862564
- cam1: cam1-F116 (amino_acid_mutation, Not assayed or wild type, Western blot assay) PMID:2690071
- brl2: brl2delta (deletion, Western blot assay) PMID:25356590
- tls1: tls1delta (deletion, Western blot assay) PMID:25245948; tls1delta (deletion, Western blot assay) PMID:41201383
- gcn5: gcn5delta (deletion, Flow cytometry data) PMID:26567340
- spt20: spt20delta (deletion, Western blot assay) PMID:25015293
- alp1: alp1delta (deletion, Western blot assay) PMID:10473641; alp1-t1 (unknown, Not assayed or wild type, Western blot assay) PMID:19330768
- aph1: aph1delta (deletion, gel electrophoresis) PMID:31538680
- cds1 (replication checkpoint kinase cds1): cds1delta (deletion, Western blot assay) PMID:17189249
- pdk1: pdk1delta (deletion, cell growth assay) PMID:35082773
- srk1: srk1-T463D (amino_acid_mutation, Not assayed or wild type, Western blot assay) PMID:18272791
- sty1: sty1delta (deletion, reporter gene assay) PMID:15135546; sty1delta (deletion, Western blot assay) PMID:8824587; sty1delta (deletion, Western blot assay) PMID:12589433; 7 more
- tsn1: tsn1delta (deletion, Western blot assay) PMID:18062930
- spf1: spf1delta (deletion, Western blot assay) PMID:38181050; spf1delta (deletion, Western blot assay) PMID:25356590; spf1delta (deletion, Flow cytometry data) PMID:26567340
- ubc11: ubc11-P93L (amino_acid_mutation, Not assayed or wild type, Western blot assay) PMID:23442800
- set1: set1delta (deletion, Western blot assay) PMID:38181050; set1delta (deletion, Flow cytometry data) PMID:26567340
- clc1: clc1+ (wild_type, Knockdown, Western blot assay) PMID:23977061
- ssb3: ssb3delta (deletion, Western blot assay) PMID:37200372
- hst2: hst2delta (deletion, Western blot assay) PMID:23091701
- mcm2: cdc19-P1 (amino_acid_mutation, Not assayed or wild type, Western blot assay) PMID:9914167
- ppa1: ppa1+ (wild_type, Overexpression, Western blot assay) PMID:8389306
- swd2: swd2delta (deletion, Western blot assay) PMID:38181050; swd2delta (deletion, Western blot assay) PMID:25356590
- pap1: pap1delta (deletion, reporter gene assay) PMID:15135546; pap1delta (deletion, reporter gene assay) PMID:17205051; pap1delta (deletion, reporter gene assay) PMID:15765057; 8 more
- ppr2: ppr2delta (deletion, Western blot assay) PMID:38499131
- rpb4: rpb4+ (wild_type, Knockdown, Western blot assay) PMID:30862564
- cdc12: cdc12delta841 (partial_amino_acid_deletion, Not assayed or wild type, microscopy) PMID:24127216
- ada2: ada2delta (deletion, Flow cytometry data) PMID:26567340
- tor1: tor1delta (deletion, Western blot assay) PMID:26912660
- rad3: rad3delta (deletion, Western blot assay) PMID:37200372
- pob3: pob3delta (deletion, Western blot assay) PMID:34731638
- pcr1: pcr1delta (deletion, Flow cytometry data) PMID:26567340
- rga6: rga6delta (deletion, Western blot assay) PMID:18793338
- pka1: pka1delta (deletion, Western blot assay) PMID:35171902
- int6: int6delta (deletion, Western blot assay) PMID:11121040
- rga7: rga7delta (deletion, Western blot assay) PMID:18793338
- nup60: nup60delta (deletion, Western blot assay) PMID:38917328
- wsc1: wsc1delta (deletion, cell growth assay) PMID:23907979
- ssp2 (AMP-activated serine/threonine-protein kinase catalytic subunit Ssp2): ssp2delta (deletion, microscopy) PMID:32053662
- pcf1: pcf1delta (deletion, Western blot assay) PMID:18761674
- rng9: rng9delta (deletion, Western blot assay) PMID:24798735
- rad9: rad9delta (deletion, gel electrophoresis) PMID:31538680; rad9delta (deletion, Western blot assay) PMID:9524127
- imp2: imp2-17E (amino_acid_mutation, Knockdown, microscopy) PMID:34402513
- slp1: slp1+ (wild_type, Knockdown, Western blot assay) PMID:24161933
- hhp2 (serine/threonine protein kinase (CK1 family) Hhp2): hhp2+ (wild_type, Overexpression, Western blot assay) PMID:24327658
- pfd3: pfd3delta (deletion, Western blot assay) PMID:33137104
- pyp1: pyp1delta (deletion, Western blot assay) PMID:32915139
- scp1: scp1delta (deletion, Western blot assay) PMID:15797383
- SPOM_SPAC12B10.01C: hul6delta (deletion, Western blot assay) PMID:38272226; hul6delta (deletion, Western blot assay) PMID:42489909
- tbc1: tbc1-11 (amino_acid_mutation, Not assayed or wild type, Western blot assay) PMID:23576550
- alp11: alp11-1-118 (partial_amino_acid_deletion, Not assayed or wild type, Western blot assay) PMID:10905343; alp11-924 (partial_amino_acid_deletion, Not assayed or wild type, Western blot assay) PMID:10473641
- win1: win1delta (deletion, Flow cytometry data) PMID:26567340
- spo14: spo14-B221 (nucleotide_mutation, Not assayed or wild type, Western blot assay) PMID:12631727
- rgf1: rgf1delta (deletion, Substance quantification) PMID:16421249; rgf1deltaPH (partial_amino_acid_deletion, Knockdown, Western blot assay) PMID:39509469; rgf1-deltaPH (partial_amino_acid_deletion, Knockdown, Western blot assay) PMID:24478458
- grx1: grx1(-333--469) (partial_nucleotide_deletion, Not assayed or wild type, reporter gene assay) PMID:14503856
- tel2: tel2-C307Y (amino_acid_mutation, Not assayed or wild type, Western blot assay) PMID:31332096
- csk1: csk1+ (wild_type, Overexpression, Western blot assay) PMID:9857180
- htb1: htb1-G52D (amino_acid_mutation, Not assayed or wild type, Western blot assay) PMID:40402811; htb1-P102L (amino_acid_mutation, Not assayed or wild type, Western blot assay) PMID:40402811; htb1-K119R (amino_acid_mutation, Not assayed or wild type, Western blot assay) PMID:25356590; 1 more
- cdt2: cdt2+ (wild_type, Overexpression, western blot used in manual assertion) PMID:16252005
- srw1: srw1+ (wild_type, Overexpression, cell growth assay) PMID:9571240
- cpc2: cpc2-R36D,K38E (amino_acid_mutation, Not assayed or wild type, Chromatography) PMID:19625445; cpc2-R36D,K38E (amino_acid_mutation, Not assayed or wild type, Western blot assay) PMID:20974849; cpc2delta (deletion, Western blot assay) PMID:19625445; 2 more
- sbg1: sbg1+ (wild_type, Knockdown, microscopy) PMID:27898700
- ggt1: ggt1--156--754 (partial_nucleotide_deletion, Not assayed or wild type, reporter gene assay) PMID:15765057
- trm9: trm9delta (deletion, Flow cytometry data) PMID:26567340
- swd1: swd1delta (deletion, Western blot assay) PMID:38181050; swd1delta (deletion, Western blot assay) PMID:25356590; swd1delta (deletion, Flow cytometry data) PMID:26567340
- rbd2: rbd2delta (deletion, Western blot assay) PMID:28821619
- ngg1: ngg1delta (deletion, Flow cytometry data) PMID:26567340
- lkh1: lkh1delta (deletion, Other) PMID:23956636
- atf1: atf1delta (deletion, Flow cytometry data) PMID:26567340; atf1delta (deletion, reporter gene assay) PMID:14503856
- lam2: lam2delta (deletion, microscopy) PMID:26689777
- smn1 (SMN complex subunit Smn1/Gem1): tdSMN (fusion_or_chimera, Not assayed or wild type, Western blot assay) PMID:31927482
- gef2: gef2delta (deletion, Western blot assay) PMID:23349808
- mcs6: mcs6-ts1 (unknown, Not assayed or wild type, Western blot assay) PMID:15829570
- spp1: spp1-14 (unknown, Not assayed or wild type, Western blot assay) PMID:11160827; spp1-4 (unknown, Not assayed or wild type, Western blot assay) PMID:11160827; spp1-21 (unknown, Not assayed or wild type, Western blot assay) PMID:11160827
- nap1: nap1+ (wild_type, Overexpression, Western blot assay) PMID:18474252
- hsp90: hsp90-A4 (amino_acid_mutation, Not assayed or wild type, Western blot assay) PMID:29866182
- ash2 (Set1C complex and Lid2 complex subunit Ash2-trithorax family): ash2delta (deletion, Western blot assay) PMID:38181050; ash2delta (deletion, Western blot assay) PMID:25356590; ash2delta (deletion, Flow cytometry data) PMID:26567340
- rng8: rng8delta (deletion, Western blot assay) PMID:24798735
- wis4: wis4delta (deletion, Flow cytometry data) PMID:26567340
- lem2: lem2delta (deletion, Western blot assay) PMID:26746798
- mti2: mti2delta (deletion, Western blot assay) PMID:40427588; mti2delta-insertion (partial_amino_acid_deletion, Knockdown, Western blot assay) PMID:40427588
- hip1: hip1delta (deletion, Western blot assay) PMID:16428807
- pmh1: pmh1-26 (amino_acid_mutation, Not assayed or wild type, Western blot assay) PMID:15829570
- sam1: sam1-1 (amino_acid_mutation, Not assayed or wild type, Western blot assay) PMID:30240645; sam1-3 (amino_acid_mutation, Not assayed or wild type, Western blot assay) PMID:30240645
- swd3: swd3delta (deletion, Western blot assay) PMID:38181050; swd3delta (deletion, Western blot assay) PMID:25356590; swd3delta (deletion, Flow cytometry data) PMID:26567340
- sds22: sds22-140-6 (partial_amino_acid_deletion, Not assayed or wild type, Western blot assay) PMID:15335873
- any1: any1+ (wild_type, Overexpression, Epitope-tagged protein immunolocalization experiment data) PMID:24876389
- tip1: tip1delta (deletion, gel electrophoresis) PMID:15177031
- bgs3: bgs3-1 (amino_acid_mutation, Not assayed or wild type, microscopy) PMID:42786154
- mob2: mob2+ (wild_type, Knockdown, Western blot assay) PMID:12456722
- trr1 (thioredoxin reductase Trr1): trr1-pYUTR30 (partial_nucleotide_deletion, Not assayed or wild type, reporter gene assay) PMID:16554715
- wis1: wis1-DD (amino_acid_mutation, Not assayed or wild type, Western blot assay) PMID:32915139; wis1delta (deletion, reporter gene assay) PMID:15135546; wis1delta (deletion, Western blot assay) PMID:23690545
- cay1: cay1delta (deletion, Western blot assay) PMID:25398909; cay1delta (deletion, Western blot assay) PMID:41201383
- mre11: mre11delta (deletion, Western blot assay) PMID:23080121; mre11-W248R (amino_acid_mutation, Not assayed or wild type, Western blot assay) PMID:23080121; mre11-W215C (amino_acid_mutation, Not assayed or wild type, Western blot assay) PMID:23080121
- moe1: moe1delta (deletion, Western blot assay) PMID:11121040
- chp1 (heterochromatin (HP1) family chromodomain protein Chp1): chp1delta (deletion, Western blot assay) PMID:22727667
- sds23: sds23delta (deletion, Western blot assay) PMID:31553675; sds23delta (deletion, microscopy) PMID:31553675
- shg1: shg1delta (deletion, Western blot assay) PMID:38181050; shg1delta (deletion, Flow cytometry data) PMID:26567340
- lsd1: lsd1-E918 (partial_amino_acid_deletion, Not assayed or wild type, Western blot assay) PMID:23260662; lsd1-W891A (amino_acid_mutation, Not assayed or wild type, Western blot assay) PMID:23260662
- psm3 (cohesin subunit Psm3): psm3-L581P (amino_acid_mutation, Not assayed or wild type, Western blot assay) PMID:31072933; psm3-L565P (amino_acid_mutation, Not assayed or wild type, Western blot assay) PMID:31072933; psm3-L479P (amino_acid_mutation, Not assayed or wild type, Western blot assay) PMID:31072933; 1 more
- rad24: rad24delta (deletion, Western blot assay) PMID:24451546
- sdc1: sdc1delta (deletion, Western blot assay) PMID:25356590
- sls1: sls1delta (deletion, Western blot assay) PMID:38499152
- nup132: nup132delta (deletion, Western blot assay) PMID:38917328; nup132delta (deletion, Western blot assay) PMID:27398807; nup132delta (deletion, Western blot assay) PMID:37970674; 1 more
- npr3: npr3delta (deletion, microscopy) PMID:26689777
- php4: php4+ (wild_type, Overexpression, Western blot assay) PMID:38272226
- hus1: hus1delta (deletion, gel electrophoresis) PMID:31538680
- nup61: nup61delta (deletion, Western blot assay) PMID:38917328
- efr3: efr3delta (deletion, Western blot assay) PMID:39509469
- cbp1: cbp1delta (deletion, Western blot assay) PMID:22042869
- mad2 (mitotic spindle checkpoint protein Mad2): mad2-4A (amino_acid_mutation, Not assayed or wild type, Western blot assay) PMID:22281223; mad2-5A (amino_acid_mutation, Not assayed or wild type, Western blot assay) PMID:22281223; mad2+ (wild_type, Knockdown, Western blot assay) PMID:24161933
- art1: art1delta (deletion, microscopy) PMID:25473118
- rga2 (putative Rho-type GTPase-activating protein Rga2): rga2delta (deletion, Western blot assay) PMID:18793338
- set3: set3delta (deletion, Western blot assay) PMID:27538348
- swi1: swi1delta (deletion, Western blot assay) PMID:19422421; swi1delta (deletion, Western blot assay) PMID:15367656; swi1delta (deletion, Western blot assay) PMID:30992049; 1 more
- csx1: csx1delta (deletion, Flow cytometry data) PMID:26567340
- paf1: paf1delta (deletion, Flow cytometry data) PMID:26567340
- mad3: mad3+ (wild_type, Knockdown, Western blot assay) PMID:24161933; mad3-18A (amino_acid_mutation, Not assayed or wild type, Other) PMID:26882497; mad3-C9A (amino_acid_mutation, Not assayed or wild type, Other) PMID:26882497
- nuc1: nuc1-632 (unknown, Not assayed or wild type, Western blot assay) PMID:2537310
- brl1: brl1delta (deletion, Western blot assay) PMID:25356590
- wat1 (TOR complex subunit Wat1): wat1delta (deletion, Western blot assay) PMID:22976295; pop3-S116A (amino_acid_mutation, Not assayed or wild type, Western blot assay) PMID:29699848
- slm9: slm9delta (deletion, Western blot assay) PMID:16428807
- rap1: rap1-I655R (amino_acid_mutation, Not assayed or wild type, Western blot assay) PMID:23133674
- cdc13: cdc13-117 (amino_acid_mutation, Not assayed or wild type, Western blot assay) PMID:2569363
- rad1: rad1delta (deletion, gel electrophoresis) PMID:31538680; rad1delta (deletion, Western blot assay) PMID:9524127
- ksg1 (serine/threonine protein kinase Ksg1): ksg1-as (amino_acid_mutation, Not assayed or wild type, Other) PMID:39476757; ksg1-208 (amino_acid_mutation, Not assayed or wild type, cell growth assay) PMID:35082773
- rpb3: rpb3-Ts3-231 (amino_acid_mutation, Not assayed or wild type, cell growth assay) PMID:10503538; rpb3-Ts3-229 (amino_acid_mutation, Not assayed or wild type, cell growth assay) PMID:10503538; rpb3-Ts3-30 (amino_acid_mutation, Not assayed or wild type, cell growth assay) PMID:10503538; 3 more
- bub3: bub3-RA,KA (amino_acid_mutation, Not assayed or wild type, Western blot assay) PMID:27618268
- git3: git3delta (deletion, Western blot assay) PMID:35171902
- ace2: ace2delta (deletion, Western blot assay) PMID:16291723; ace2delta (deletion, Western blot assay) PMID:15689498; ace2delta (deletion, Western blot assay) PMID:16317047; 1 more
- nup124: nup124delta (deletion, Western blot assay) PMID:38917328
- npr2: npr2::kanMX4 (disruption, Null, microscopy) PMID:26689777; npr2::ura4+ (disruption, Null, microscopy) PMID:26689777
- mcm7: mcm7-98 (nucleotide_mutation, Not assayed or wild type, Western blot assay) PMID:11606526
- leo1 (RNA polymerase II-associated Paf1 complex protein Leo1): leo1delta (deletion, Flow cytometry data) PMID:26567340
- tom70: tom70delta (deletion, Western blot assay) PMID:30228203
- cdc48: cdc48-353 (amino_acid_mutation, Overexpression, Western blot assay) PMID:35320724; cdc48-353 (amino_acid_mutation, Not assayed or wild type, Western blot assay) PMID:35320724; cdc48-353 (amino_acid_mutation, Not assayed or wild type, microscopy) PMID:35320724; 2 more
- mga2: mga2delta (deletion, Western blot assay) PMID:42562571
- swd22: swd22delta (deletion, Western blot assay) PMID:24945319
- mas5: mas5delta (deletion, Western blot assay) PMID:33225241; mas5delta (deletion, Western blot assay) PMID:29866182
- pfd1: pfd1delta (deletion, Western blot assay) PMID:33137104
- prf1: prf1delta (deletion, Flow cytometry data) PMID:26567340
- trx2: trx2delta (deletion, Western blot assay) PMID:18849471
- zfs1: zfs1-6A (amino_acid_mutation, Not assayed or wild type, quantitative PCR) PMID:29084823; zfs1-6E (amino_acid_mutation, Not assayed or wild type, quantitative PCR) PMID:29084823
- pab1: pab1-1 (amino_acid_insertion, Not assayed or wild type, Western blot assay) PMID:27398807
- mat1-Mc: mat1-Mc- (partial_amino_acid_deletion, Not assayed or wild type, Western blot assay) PMID:22042869
- cgs1 (cAMP-dependent protein kinase regulatory subunit Cgs1): cgs1delta (deletion, Western blot assay) PMID:31030285
- sre1: sre1-N (partial_amino_acid_deletion, Overexpression, Western blot assay) PMID:18276645
- shf1: shf1delta (deletion, Western blot assay) PMID:25356590
- asf1 (histone H3-H4 chaperone Asf1): asf1-30 (amino_acid_mutation, Western blot assay) PMID:21324894
- oca3: oca3delta (deletion, microscopy) PMID:40124504
- hip3: hip3delta (deletion, Western blot assay) PMID:16428807
- rga4: rga4+ (wild_type, Overexpression, Western blot assay) PMID:20164182
- red1: red1delta (deletion, Western blot assay) PMID:23980030
- mad1: mad1+ (wild_type, Knockdown, Western blot assay) PMID:24161933
- nrd1: nrd1delta (deletion, Western blot assay) PMID:19279143
- bqt3: bqt3delta (deletion, Western blot assay) PMID:19948484
- rnc1: rnc1delta (deletion, Western blot assay) PMID:12931193

Further genes annotated to more specific terms (88):
- abo1 (ATPase histone chaperone Abo1)
- alp16 (gamma tubulin complex GCP6 subunit Alp16)
- atp1 (F1F0 ATP synthase subunit alpha)
- atp2 (F1F0 ATP synthase subunit beta)
- brc1 (BRCT domain protein Brc1)
- bzz1 (diacylglycerol-binding protein Bzz1)
- cbp6 (respiratory chain complex assembly protein Cbp6)
- cdc10 (DNA-binding transcription factor, MBF transcription factor complex subunit Cdc10)
- cdc18 (MCM loader)
- cdc2 (cyclin-dependent protein kinase Cdk1/Cdc2)
- cdc20 (DNA polymerase epsilon catalytic subunit Cdc20)
- cdc25 (protein tyrosine phosphatase Cdc25)
- chk1 (protein kinase Chk1)
- ckk2 (calcium/calmodulin-dependent (CaMKK) protein kinase kinase Ckk2/Ppk34)
- clr4 (histone lysine H3-K9 methyltransferase (Suv39) Clr4)
- cmk1 (calcium/calmodulin-dependent protein kinase Cmk1)
- cnp1 (centromere-specific histone H3 CENP-A)
- cox18 (protein Cox18)
- ctu2 (cytosolic thiouridylase subunit Ctu2)
- cut4 (anaphase-promoting complex platform subcomplex scaffold subunit Apc1)
- cut9 (anaphase-promoting complex TPR lobe subcomplex subunit Cut9/Apc6)
- dhp1 (5'-3' exoribonuclease Dhp1)
- dma1 (mitotic spindle checkpoint ubiquitin ligase Dma1)
- fxn1 (frataxin)
- gcn1 (translation initiation regulator Gcn1)
- gma12 (Golgi alpha-1,2-galactosyltransferase Gma12)
- gmh3 (alpha-1,2-galactosyltransferase Gmh3)
- gsa1 (glutathione synthetase large and small subunit Gsa1)
- gst1 (glutathione S-transferase Gst1)
- gst3 (glutathione S-transferase Gst3)
- hhf1 (histone H4 h4.1)
- hhf2 (histone H4 h4.2)
- hhf3 (histone H4 h4.3)
- hus5 (small ubiquitin-like modifier-conjugating enzyme Hus5)
- ire1 (serine/threonine protein kinase Ppk4)
- lon1 (Lon protease)
- mal3 (microtubule-binding protein Mal3)
- mdn1 (midasin)
- mis3 (rRNA-processing protein Mis3)
- mpa1 (protein Mpa1)
- mph1 (dual-specificity protein kinase Mph1)
- mrc1 (claspin)
- mrf1 (peptide chain release factor)
- mss116 (ATP-dependent RNA helicase Mss116)
- mss51 (splicing suppressor Mss51)
- myp2 (Myo3-like myosin II heavy chain myp2)
- nro1 (protein Nro1)
- nse2 (Smc5-6 complex non-SMC SUMO ligase subunit Nse2)
- nse6 (Smc5-6 complex non-SMC subunit Nse6)
- nuc2 (anaphase-promoting complex TPR lobe subcomplex subunit Apc3)
- nxt3 (ubiquitin protease cofactor Nxt3)
- ofd1 (2-oxoglutarate and Fe(2+) dioxygenase domain-containing protein 1)
- pcn1 (DNA polymerase delta processivity factor)
- pho8 (alkaline phosphatase)
- pli1 (SUMO E3 ligase Pli1)
- plo1 (Polo kinase Plo1)
- pmt3 (small ubiquitin-like modifier pmt3)
- ppr10 (protein Ppr10)
- prz1 (calcineurin-responsive transcription factor Prz1)
- rad17 (RFC-like checkpoint protein Rad17)
- rad31 (E1 ubiquitin-activating protein Rad31)
- rad8 (ATP-dependent chromatin remodeller/ubiquitin-protein ligase E3 Rad8)
- rho1 (Rho family GTPase Rho1)
- rng2 (IQ motif containing GTPase activating protein)
- rpn12 (proteasome regulatory particle lid subunit RPN12)
- rps23 (40S ribosomal protein uS12)
- rps2302 (40S ribosomal protein uS12)
- rst2 (DNA-binding transcription factor, glucose starvation sensing, Rst2)
- sde2 (splicing regulator Sde2)
- set2 (histone lysine H3-K36 methyltransferase Set2)
- shy1 (cytochrome c oxidase assembly protein Shy1)
- slx8 (SUMO-targeted ubiquitin-protein ligase E3 Slx8)
- snu4 (ncRNA)
- spa2 (GTPase-activating protein)
- srp54 (RNA-binding signal recognition particle subunit Srp54)
- ssp1 (calcium/calmodulin-dependent (CaMKK) protein kinase Ssp1)
- swi6 (heterochromatin (HP1) family chromodomain protein Swi6)
- tif211 (translation initiation factor eIF2 subunit alpha)
- tpx1 (thioredoxin peroxidase Tpx1)
- trx1 (thioredoxin Trx1)
- uba2 (SUMO E1-like activator enzyme Uba2)
- ubp12 (CSN-associated deubiquitinating enzyme Ubp12)
- ubp15 (ubiquitin hydrolase Ubp15)
- ubp16 (ubiquitin hydrolase Ubp16)
- ubp2 (ubiquitin hydrolase Ubp2)
- ubp3 (ubiquitin hydrolase Ubp3)
- vid21 (NuA4 histone acetyltransferase complex scaffold subunit Vid21/Eaf1)
- wee1 (protein kinase Wee1)

Phenotype: decreased protein level during vegetative growth
A cell phenotype in which the amount of protein measured in a cell is lower than normal when the cell is in the vegetative growth phase of the life cycle. Total protein or a specific protein may be affected.
Identifier: FYPO:0001324
Synonyms: reduced protein level during vegetative growth
Parent terms: is a decreased protein level; is a altered protein level during vegetative growth
Child terms with annotated genes: decreased protein level during cellular response to hydrogen peroxide (12); decreased protein level during cellular response to hypoxia (6); protein absent from cell during vegetative growth (22); decreased level of iron ion starvation-repressed proteins (1); decreased level of sumoylated protein in cell (7); decreased protein level in proteasome (1); decreased protein level during cellular response to caffeine (1); decreased protein level during cellular response to methyl methanesulfonate (5); decreased protein level during cellular response to heat (12); decreased level of glycosylated protein in cell (3); decreased protein level during cellular response to glucose starvation (6); decreased protein level during cellular response to nitrosative stress (1); decreased protein level at centromere outer repeat heterochromatin (7); decreased mitochondrial protein level (11); decreased protein level during cellular response to salt stress (4); decreased protein level during cellular response to menadione (4); decreased protein level during cellular response to mercury ion (1); decreased protein level during cellular response to cadmium ion (1); decreased protein level during mitosis (1); decreased protein level during cellular response to ionizing radiation (1); decreased protein level during mitotic S phase (3); decreased protein level during cellular response to hydroxyurea (6); decreased protein level during cellular response to calcium ion (3); decreased level of histone H3 in cell (5); decreased protein level in anaphase-promoting complex (2); decreased protein level at silent mating-type cassette (3); decreased level of histone H2A in cell (1); decreased level of ubiquitinated protein in cell (8); decreased level of iron ion starvation-induced proteins (2); decreased filamentous actin level (2); decreased cellular HMW SUMO conjugate level (6); decreased protein level during cellular response to endoplasmic reticulum stress (1); decreased protein level during mitotic G1 phase (1); decreased protein level during mitotic G2 phase (1); decreased protein level in spliceosomal complex (1); decreased protein level in large ribosomal subunit precursor (1); decreased protein level in RNA polymerase II core complex (1); decreased total protein level during vegetative growth (1); decreased protein level at mitotic spindle (2); decreased ribosomal protein level (3); decreased protein level during cellular response to zinc ion starvation (1); decreased protein level during stress response to zinc ion (1); decreased protein level in actomyosin contractile ring during mitotic interphase (1); decreased level of histone H4 in cell (5); decreased protein level during cellular response to oxidative stress (1); decreased protein level during cellular response to amino acid starvation (2)
